Gene list: apical bud
Species: Homo sapiens
Database: Harmonizome dataset TISSUES Text-mining Tissue Protein Expression Evidence Scores
Description: The uppermost bud on a stem. (BRENDA Tissue and Enzyme Source Ontology, BTO_0000274)
Set type: tissue
Association: protein-tissue associations from automated text-mining of biomedical literature
Measurement: association by text-mining

Genes (117):
- WFDC13 (WAP four-disulfide core domain 13)
- RPL27 (ribosomal protein L27)
- ABT1 (activator of basal transcription 1)
- VPS36 (vacuolar protein sorting 36 homolog)
- SFTPC (surfactant protein C)
- NPDC1 (neural proliferation, differentiation and control 1)
- BCAS2 (BCAS2 pre-mRNA processing factor)
- H3C4 (H3 clustered histone 4)
- H3C11 (H3 clustered histone 11)
- H3C8 (H3 clustered histone 8)
- H3C7 (H3 clustered histone 7)
- H3C12 (H3 clustered histone 12)
- H3C2 (H3 clustered histone 2)
- RPL10 (ribosomal protein L10)
- H3C6 (H3 clustered histone 6)
- RPL34 (ribosomal protein L34)
- FGF10 (fibroblast growth factor 10)
- H3C3 (H3 clustered histone 3)
- H3C10 (H3 clustered histone 10)
- H3C1 (H3 clustered histone 1)
- SLC10A3 (solute carrier family 10 member 3)
- SACK1H (scaffolding CK1 anchoring protein H)
- KREMEN1 (kringle containing transmembrane protein 1)
- PIKFYVE (phosphoinositide kinase, FYVE-type zinc finger containing)
- NAA15 (N-alpha-acetyltransferase 15, NatA auxiliary subunit)
- CDC34 (cell division cycle 34, ubiquitin conjugating enzyme)
- AMBN (ameloblastin)
- TRPC4AP (transient receptor potential cation channel subfamily C member 4 associated protein)
- SCGB1A1 (secretoglobin family 1A member 1)
- IREB2 (iron responsive element binding protein 2)
- TECR (trans-2,3-enoyl-CoA reductase)
- PDPN (podoplanin)
- HOXB5 (homeobox B5)
- NOTCH2NLA (notch 2 N-terminal like A)
- NOTCH2 (notch receptor 2)
- SHH (sonic hedgehog signaling molecule)
- DSPP (dentin sialophosphoprotein)
- PRP4K (pre-mRNA processing factor kinase PRP4K)
- MAT2A (methionine adenosyltransferase 2A)
- TLK1 (tousled like kinase 1)
- ETFA (electron transfer flavoprotein subunit alpha)
- ACO1 (aconitase 1)
- TEK (TEK receptor tyrosine kinase)
- STK4 (serine/threonine kinase 4)
- MAP4K5 (mitogen-activated protein kinase kinase kinase kinase 5)
- PRKD3 (protein kinase D3)
- PLK4 (polo like kinase 4)
- H2AC20 (H2A clustered histone 20)
- H2AC18 (H2A clustered histone 18)
- H2AC19 (H2A clustered histone 19)
- FGF1 (fibroblast growth factor 1)
- CNN1 (calponin 1)
- AXIN2 (axin 2)
- MAT1A (methionine adenosyltransferase 1A)
- SIGLEC10 (sialic acid binding Ig like lectin 10)
- CALD1 (caldesmon 1)
- H2AC7 (H2A clustered histone 7)
- H2AC14 (H2A clustered histone 14)
- H2AC12 (H2A clustered histone 12)
- H2AJ (H2A.J histone)
- MACROH2A2 (macroH2A.2 histone)
- NME4 (NME/NM23 nucleoside diphosphate kinase 4)
- NME3 (NME/NM23 nucleoside diphosphate kinase 3)
- H2AC17 (H2A clustered histone 17)
- H2AB1 (H2A.B variant histone 1)
- H2AB2 (H2A.B variant histone 2)
- H2AZ2 (H2A.Z variant histone 2)
- H2AC11 (H2A clustered histone 11)
- H2AC8 (H2A clustered histone 8)
- H2AC4 (H2A clustered histone 4)
- NKX2-1 (NK2 homeobox 1)
- KLK15 (kallikrein related peptidase 15)
- MACROH2A1 (macroH2A.1 histone)
- ARF6 (ARF GTPase 6)
- MARK2 (microtubule affinity regulating kinase 2)
- SPRY1 (sprouty RTK signaling antagonist 1)
- FGF7 (fibroblast growth factor 7)
- PHF1 (PHD finger protein 1)
- EPHB4 (EPH receptor B4)
- CLDN3 (claudin 3)
- FGFR2 (fibroblast growth factor receptor 2)
- DYRK1A (dual specificity tyrosine phosphorylation regulated kinase 1A)
- KAT2B (lysine acetyltransferase 2B)
- RAP2B (RAP2B, member of RAS oncogene family)
- RAB1B (RAB1B, member RAS oncogene family)
- GLUL (glutamate-ammonia ligase)
- SAR1A (secretion associated Ras related GTPase 1A)
- ARF3 (ARF GTPase 3)
- AQP5 (aquaporin 5)
- ODC1 (ornithine decarboxylase 1)
- ZKSCAN7 (zinc finger with KRAB and SCAN domains 7)
- BMP4 (bone morphogenetic protein 4)
- GJB1 (gap junction protein beta 1)
- EFNB2 (ephrin B2)
- NFIC (nuclear factor I C)
- NFIX (nuclear factor I X)
- MMUT (methylmalonyl-CoA mutase)
- ACO2 (aconitase 2)
- CFH (complement factor H)
- NOTCH3 (notch receptor 3)
- H4C9 (H4 clustered histone 9)
- H4C3 (H4 clustered histone 3)
- H4C2 (H4 clustered histone 2)
- H4C1 (H4 clustered histone 1)
- H4C6 (H4 clustered histone 6)
- H4C5 (H4 clustered histone 5)
- H4C4 (H4 clustered histone 4)
- H4C12 (H4 clustered histone 12)
- H4C11 (H4 clustered histone 11)
- H4C8 (H4 clustered histone 8)
- H4C15 (H4 clustered histone 15)
- H4C14 (H4 clustered histone 14)
- NME2 (NME/NM23 nucleoside diphosphate kinase 2)
- H4C16 (H4 histone 16)
- H4C13 (H4 clustered histone 13)
- MYB (MYB proto-oncogene, transcription factor)
- DKK1 (dickkopf Wnt signaling pathway inhibitor 1)
